Compound: DAROTROPIUM
Species: Homo sapiens
Database: Probes & Drugs

Targets (5):
- CHRM1 (cholinergic receptor muscarinic 1): antagonist; drug target
- CHRM2 (cholinergic receptor muscarinic 2): antagonist; drug target
- CHRM3 (cholinergic receptor muscarinic 3): antagonist; drug target
- CHRM4 (cholinergic receptor muscarinic 4): antagonist; drug target
- CHRM5 (cholinergic receptor muscarinic 5): antagonist; drug target
